Organism: Homo sapiens
Source: Enrichr library Orphanet Augmented 2021
Set type: genes associated with a disease
Resource: http://www.orphadata.org/

Genes (102):
ABHD15, ABL1, ACIN1, ACTN4, ANKRD52, APH1A, ATXN7L3, BLTP2, CC2D1B, CHPF2, CICP14, CLCN7, CLPTM1, CLPTM1L, COLGALT1, COPA, CPSF1, CTDSP1, CTDSP2, CUL7, DHX38, DLST, DNM2, DPP9, EDC4,
EHBP1L1, EML3, ERF, ESYT1, FAM120A, FBH1, FURIN, GALNT2, GANAB, GBF1, GCN1, HDLBP, HNRNPUL1, INPPL1, KHNYN, LAMP1, LASP1, LEMD2, LZTR1, MAPKAPK2, MBTPS1, MCM3AP, MGAT4B, MOGS, MTA2,
MYH9, NAGLU, NOP9, NPLOC4, OS9, PABPC4, PCNX3, PIEZO1, PLCB3, POFUT1, POFUT2, POLG, PRKCSH, PTBP1, RRBP1, SCRIB, SEC16A, SEC24C, SEC61A1, SEPTIN9, SKIC2, SLC12A4, SLC35D1, SLC38A10, SLC4A2,
SMG5, STT3B, SUPT6H, SURF4, SYMPK, SYVN1, SZRD1, TAOK2, TBC1D2B, TEKTIP1, TEX261, TGOLN2, TLN1, TMEM214, TMEM259, TNRC18, TRAM2, TXNDC5, U2AF2, UBP1, UGGT1, UPF1, USP19, WDR81, ZDHHC5,
ZNF768, ZZEF1

Set: Schneckenbecken dysplasia ORPHA:3144
